GO term: interleukin-27 receptor binding
Species: Sus scrofa
Database: Gene Ontology annotations
Description: Binding to an interleukin-27 receptor.
Identifier: GO:0045523
Parent terms: is a cytokine receptor binding
Aspect: molecular function
Evidence codes: IBA biological aspect of ancestor; IEA electronic annotation

Genes annotated directly (2):
- EBI3 (Epstein-Barr virus induced 3): enables, IBA
- IL27 (interleukin 27): enables, IEA; IBA
